Organism: Homo sapiens
Source: Harmonizome dataset PFOCR Pathway Figure Associations 2023
Set type: pathway

Genes (10):
CD28, CD4, CTLA4, FOS, FOXP3, JUN, SMAD2, SMAD3, SMAD4, SMAD7

Set: PMC2805009__F1
Cross-talk between TCR and TGFB signaling networks (Pathway Figure Optical Character Recognition, )
Study: PMC2805009
Link: https://pfocr.wikipathways.org/figures/PMC2805009__F1.html
